# malate dehydrogenase (decarboxylating) (NADP+) activity

Organism: Macaca mulatta
Source: Gene Ontology annotations
Aspect: molecular function
Evidence codes: IBA biological aspect of ancestor; IEA electronic annotation

Catalysis of the reaction: (S)-malate + NADP+ = pyruvate + CO2 + NADPH.

Genes annotated directly (2):
- ME3 (malic enzyme 3): enables, IEA; IBA
- ME1 (malic enzyme 1): enables, IEA; IBA

Identifier: GO:0004473
Parent terms: is a malic enzyme activity; is a oxidoreductase activity, acting on the CH-OH group of donors, NAD or NADP as acceptor
